Disease: epidermolysis bullosa simplex 2F with mottled pigmentation
Species: Homo sapiens
Database: Rat Genome Database disease ontology annotations
Description: An epidermolysis bullosa simplex characterized by generalized blistering with mottled hyper- and hypopigmentation of the skin that has material basis in heterozygous mutation in the keratin-5 gene (KRT5) on chromosome 12q13.13.
Identifier: DOID:0111346
Synonyms: EBS2F; EBSMP; epidermolysis bullosa simplex-MP; epidermolysis bullosa simplex with mottled pigmentation; speckled hyperpigmentation, palmo-plantar punctate keratoses and childhood blistering; speckled hyperpigmentation with punctate palmoplantar keratoses and childhood blistering
Parent terms: is a autosomal dominant disease; is a epidermolysis bullosa simplex
Evidence codes: EXP inferred from experiment; IAGP association of genotype and phenotype

Genes annotated directly (1):
- KRT5 (keratin 5): EXP from CTD; IAGP from OMIM; IAGP from ClinVar PMID:1049409; 2 more
